# NAD-dependent protein lysine deacetylase activity

Organism: Homo sapiens
Source: Gene Ontology annotations
Aspect: molecular function
Evidence codes: EXP inferred from experiment; IDA direct assay; IEA electronic annotation; IMP mutant phenotype; ISS sequence or structural similarity; TAS traceable author statement

Catalysis of the reaction: N(6)-acetyl-L-lysyl-[protein] + NAD+ + H2O = L-lysyl-[protein] + 2''-O-acetyl-ADP-D-ribose + nicotinamide. This reaction transfers an acetyl group from a protein to NAD, producing nicotinamide.

Genes annotated directly (6):
- SIRT1 (sirtuin 1): enables, IMP (has input TP53; part of negative regulation of DNA damage response, signal transduction by p53 class mediator; part of negative regulation of transcription by RNA polymerase II) PMID:11672523; EXP PMID:12006491; IDA (part of positive regulation of gluconeogenesis; part of maintenance of nucleus location; has input FOXO1; directly positively regulates DNA-binding transcription factor activity) PMID:15692560; IDA (part of DNA repair-dependent chromatin remodeling; has input KAT5; directly negatively regulates protein-lysine-acetyltransferase activity) PMID:20100829; 14 more
- SIRT2 (sirtuin 2): enables, EXP PMID:11483616; EXP PMID:11812793; EXP PMID:16648462; IDA PMID:18722353; 9 more
- SIRT3 (sirtuin 3): enables, EXP PMID:12186850; EXP PMID:12374852; EXP PMID:16788062; EXP PMID:18680753; 7 more
- SIRT5 (sirtuin 5): enables, TAS; IEA
- SIRT6 (sirtuin 6): enables, EXP PMID:18337721; IDA (has input DDB2; positively regulates nucleotide-excision repair) PMID:19109893; IDA (has input KAT2A) PMID:23142079; EXP PMID:23892288; 15 more
- SIRT7 (sirtuin 7): enables, EXP PMID:22722849; IDA (has input POLR1E) PMID:24207024; IDA PMID:26867678; EXP PMID:26907567; 11 more

Shown not to apply (1):
- SIRT4 (sirtuin 4): enables, IDA PMID:17715127

Identifier: GO:0034979
Synonyms: NAD(+)-dependent protein deacetylase
Parent terms: is a NAD-dependent protein lysine deacylase activity
Child terms with annotated genes: histone deacetylase activity, NAD-dependent (6); NAD-dependent protein lysine delactylase activity (2)
